Primary Sjögren's syndrome
Homo sapiens, DisGeNET, all sources

UMLS: C0151449
Class: Disease or Syndrome

Score 0.1 to 0.3 (8):
- HLA-DRB1 (major histocompatibility complex, class II, DR beta 1)
- IL10 (interleukin 10)
- IL17A (interleukin 17A)
- TRIM21 (tripartite motif containing 21)
- RO60 (Ro60, Y RNA binding protein)
- SSB (small RNA binding exonuclease protection factor La)
- TNF (tumor necrosis factor)
- TNFSF13B (TNF superfamily member 13b)

Score below 0.1, mostly text-mined (304):
STAT4, ACR, IFNA1, IFNA13, IFNG, IL6, IL22, RBM45, CALR, IRF5, CD27, ATN1, CXCL10, MMP9, TNFAIP3, TLR7, IL21, FAS, MS4A1, CTLA4, TNFSF4, KRT20, PSS, B2M, BLK,
CD28, ENO1, FCGR3B, GTF2I, HLA-A, LTA, SPTAN1, BTG3, ICOS, FAM167A, TNFRSF13C, LOC102723407, LOC102724971, FASLG, AQP4, BCL6, CXCR5, BTK, CD14, CD40LG, CD70, CR2, CRP, CST3, ETS1,
HLA-DPB1, HLA-DQA1, IGH, IL1B, IL1RN, IL2, IL4, IL7, CXCL8, IL12A, IL13, LTB, MBL2, MYD88, FURIN, PDCD1, PSMB9, CXCL12, STAT1, STAT3, TAP2, TRBV20OR9-2, CXCR4, SOCS1, TNIP1,
CXCL13, CCR9, IL37, IGHV3OR16-7, IGHV3-69-1, IL21R, LEF1, IL23A, MIR155, ACACA, ACTB, ANXA2, APOE, KLK3, AQP1, ARHGDIB, ATM, BAK1, BST2, C4A, CA6, CASP1, RUNX1, CD19, CD68,
CD69, CDK1, CENPC, CFL1, CGA, CHRM3, CHUK, CLU, TPP1, CCR5, CCR7, CCR8, CST4, CCN2, CTSS, CX3CR1, CYP21A2, CYP21A1P, DEFB4A, EBF1, EDA, EGFR, ELAVL2, FLT4, GNAQ,
GNRH1, CXCR3, GRN, NR3C1, CXCL1, GZMA, HCRT, HELLS, CFH, HIF1A, HLA-B, HLA-C, HLA-DQB1, HOXC6, ICA1, ICAM1, ID3, IFNB1, IL2RA, IL11, IL12RB2, IL15, IL18, IDO1, IRAK1,
ISG20, JAK1, KLRB1, KRT19, LCN2, LIFR, LRP2, LTBR, MDM2, MECP2, MIF, CXCL9, MIP, MPO, MT-CO1, MT-CO2, MTHFR, MUC1, NFKB1, NFKBIA, NFKBIL1, NGF, NTRK1, ORM2, P2RX7,
SERPINA1, PIK3CD, PLA2G1B, PLCL1, POLD1, PON1, POU2AF1, POU2F1, PKN1, PTGS1, PTGS2, PTPN6, RAC2, REG1A, RGS13, RORA, RPE65, S100A8, CCL3, CCL3L1, CCL4, CCL5, CCL18, CCL25, CXCL11,
SDC1, SFTPD, SLC11A1, SLC12A3, SLC22A1, SOAT1, SST, ST14, STAT5A, STAT5B, ADAM17, TGFB1, TLR1, TLR2, TLR3, TLR5, TNFRSF1A, TP53, TRAF6, TYRO3, UVRAG, VDR, VEGFC, VIM, CUBN,
CDR3, TP63, SIGLEC5, IL36R, SOCS3, RPS6KA5, NCR2, RAB3D, GTF2IRD1, IKBKE, BMS1, IL18BP, EBI3, IKZF1, ABCA7, SH2B2, CCL27, PNPLA6, IFI44L, CKAP4, LILRA3, CNTRL, CDC42EP1, TREX1, KLRK1,
ACSBG1, CBX5, ARHGAP45, RIGI, POT1, PTPN22, IL36A, IGHV3-52, TBK1, CD274, CLEC4A, TLR8, CALML5, BANK1, SLC25A40, DIABLO, IFIH1, RAPH1, VTCN1, TASL, BPIFB2, CD276, AKNA, FCRL4, MINDY4,
NT5C1A, IL38, TUBA1C, TSLP, IL17F, NLRP3, IL22RA2, IL34, UTS2B, NCR3, SEC14L3, LINC01193, NCR3LG1, SUMO4, MIR130A, MIR146A, MIR150, MIR18A, MIR20A, MIR200C, MIR30B, MIR17HG, WG, MIR483, HOTAIR,
MIR708, DEFB4B, KLRC4-KLRK1, MTCO2P12
